Organism: Gallus gallus
Source: Gene Ontology annotations
Aspect: cellular component
Evidence codes: IBA biological aspect of ancestor; IEA electronic annotation

Genes annotated directly (2):
- SRP72: part of, IBA; IEA
- SRP54: part of, IBA; IEA

Genes annotated directly: part of, IEA (4):
RN7SL1, SRP14, ATG10, SRP68

Complexes and other annotated entities (4):
- GGN64 scRNA: part of, IEA
- long non-coding RNA NONGGAT007916.2: part of, IEA
- Metazoan signal recognition particle RNA: part of, IEA
- signal recognition particle RNA: part of, IEA

GO term: signal recognition particle, endoplasmic reticulum targeting
A ribonucleoprotein particle of 325 kDa composed of a 7S (300 nucleotide) RNA molecule and a complex of six different polypeptides. This binds both to the N-terminal signal peptide for proteins destined for the endoplasmic reticulum as they emerge from the large ribosomal subunit and also to the ribosome. This binding arrests further translation thereby preventing the proteins from being released into the cytosol. The SRP-ribosome complex then diffuses to the endoplasmic reticulum where it is bound to the signal recognition particle receptor, which allows resumption of protein synthesis and facilitates the passage of the growing polypeptide chain through the translocon. Through a process involving GTP hydrolysis, the SRP-SRP receptor complex dissociates and SRP returns to the cytosol. Of the six polypeptides of SRP the 54 kDa subunit (SRP54) is the central player. It contains an N-terminal GTPase domain and a C-terminal domain that binds directly to the signal peptide and the SRP RNA. Examples of this component are found in Mus musculus, Saccharomyces cerevisiae and Arabidopsis thaliana.
Identifier: GO:0005786
Synonyms: signal sequence receptor complex; SRP
Parent terms: is a signal recognition particle
